Organism: Homo sapiens
Source: Harmonizome dataset HMDB Metabolites of Enzymes
Set type: metabolite
Association: protein-metabolite associations by manual literature curation
Measurement: association by literature curation

Genes (77):
- ABCB4 (ATP binding cassette subfamily B member 4)
- APOA5 (apolipoprotein A5)
- ARFGAP1 (ARF GTPase activating protein 1)
- ATP10A (ATPase phospholipid transporting 10A (putative))
- ATP10B (ATPase phospholipid transporting 10B (putative))
- ATP10D (ATPase phospholipid transporting 10D (putative))
- ATP11A (ATPase phospholipid transporting 11A)
- ATP11B (ATPase phospholipid transporting 11B (putative))
- ATP11C (ATPase phospholipid transporting 11C (ATP11C blood group))
- ATP8A1 (ATPase phospholipid transporting 8A1)
- ATP8A2 (ATPase phospholipid transporting 8A2)
- ATP8B1 (ATPase phospholipid transporting 8B1)
- ATP8B2 (ATPase phospholipid transporting 8B2)
- ATP8B3 (ATPase phospholipid transporting 8B3)
- ATP8B4 (ATPase phospholipid transporting 8B4 (putative))
- ATP9A (ATPase phospholipid transporting 9A)
- BDH1 (3-hydroxybutyrate dehydrogenase 1)
- CEPT1 (choline/ethanolamine phosphotransferase 1)
- CHKA (choline kinase alpha)
- CHPT1 (choline phosphotransferase 1)
- CLC (Charcot-Leyden crystal galectin)
- LCAT (lecithin-cholesterol acyltransferase)
- LPCAT1 (lysophosphatidylcholine acyltransferase 1)
- LPCAT2 (lysophosphatidylcholine acyltransferase 2)
- LPCAT3 (lysophosphatidylcholine acyltransferase 3)
- LRAT (lecithin retinol acyltransferase)
- LYPLA1 (lysophospholipase 1)
- LYPLA2 (lysophospholipase 2)
- MOGAT2 (monoacylglycerol O-acyltransferase 2)
- PCTP (phosphatidylcholine transfer protein)
- PCYT1A (phosphate cytidylyltransferase 1A, choline)
- PCYT1B (phosphate cytidylyltransferase 1B, choline)
- PEBP1 (phosphatidylethanolamine binding protein 1)
- PEBP4 (phosphatidylethanolamine binding protein 4)
- PEMT (phosphatidylethanolamine N-methyltransferase)
- PITPNA (phosphatidylinositol transfer protein alpha)
- PITPNB (phosphatidylinositol transfer protein beta)
- PITPNM1 (phosphatidylinositol transfer protein membrane associated 1)
- PITPNM2 (phosphatidylinositol transfer protein membrane associated 2)
- PITPNM3 (PITPNM family member 3)
- PLA2G10 (phospholipase A2 group X)
- PLA2G12A (phospholipase A2 group XIIA)
- PLA2G12B (phospholipase A2 group XIIB)
- PLA2G15 (phospholipase A2 group XV)
- PLA2G1B (phospholipase A2 group IB)
- PLA2G2A (phospholipase A2 group IIA)
- PLA2G2C (phospholipase A2 group IIC)
- PLA2G2D (phospholipase A2 group IID)
- PLA2G2E (phospholipase A2 group IIE)
- PLA2G2F (phospholipase A2 group IIF)
- PLA2G3 (phospholipase A2 group III)
- PLA2G4A (phospholipase A2 group IVA)
- PLA2G4B (phospholipase A2 group IVB)
- PLA2G4C (phospholipase A2 group IVC)
- PLA2G4D (phospholipase A2 group IVD)
- PLA2G4E (phospholipase A2 group IVE)
- PLA2G4F (phospholipase A2 group IVF)
- PLA2G5 (phospholipase A2 group V)
- PLA2G6 (phospholipase A2 group VI)
- PLB1 (phospholipase B1)
- PLCD3 (phospholipase C delta 3)
- PLD1 (phospholipase D1)
- PLD2 (phospholipase D2)
- PLD3 (phospholipase D family member 3)
- PLD4 (phospholipase D family member 4)
- PLD6 (phospholipase D family member 6)
- PLSCR1 (phospholipid scramblase 1)
- PLSCR2 (phospholipid scramblase 2)
- PLSCR3 (phospholipid scramblase 3)
- PLSCR4 (phospholipid scramblase 4)
- PLSCR5 (phospholipid scramblase family member 5)
- PLTP (phospholipid transfer protein)
- PNPLA6 (patatin like domain 6, lysophospholipase)
- PTDSS1 (phosphatidylserine synthase 1)
- SCGB1A1 (secretoglobin family 1A member 1)
- SGMS1 (sphingomyelin synthase 1)
- SGMS2 (sphingomyelin synthase 2)

Gene list: PC(20:1(11Z)/24:0)
Link: http://www.hmdb.ca/metabolites/HMDB08322
